GO term: microtubule-based movement
Species: Dictyostelium discoideum
Database: Gene Ontology annotations
Description: A microtubule-based process that results in the movement of organelles, other microtubules, or other cellular components. Examples include motor-driven movement along microtubules and movement driven by polymerization or depolymerization of microtubules.
Identifier: GO:0007018
Parent terms: is a microtubule-based process
Child terms with annotated genes: transport along microtubule (10); establishment of mitochondrion localization, microtubule-mediated (1); microtubule sliding (1); chromosome movement towards spindle pole (1)
Aspect: biological process
Evidence codes: IBA biological aspect of ancestor; IDA direct assay; IEA electronic annotation; ISS sequence or structural similarity

Genes annotated directly (3):
- arpH (actin related protein 10): acts upstream of or within, ISS | involved in, IBA
- dlcA (Tctex-1 family protein): involved in, IBA
- kif7 (kinesin family member 7): involved in, IDA PMID:9693369; IEA; IBA

Genes annotated directly: involved in, IEA; IBA (10):
- dhcA (cytoplasmic dynein heavy chain)
- dlcC (cytoplasmic dynein light chain)
- dync1li1 (dynein light intermediate chain)
- kif11 (kinesin family member 11)
- kif12 (kinesin family member 12)
- kif2 (kinesin family member 2)
- kif3 (kinesin family member 3)
- kif4 (kinesin family member 4)
- kif8 (WD40 repeat-containing protein)
- kif9 (kinesin family member 9)

Genes annotated directly: involved in, IEA (6):
- kif13 (kinesin family member 13)
- kif5 (kinesin family member 5)
- kif1 (kinesin family member 1)
- kif10 (kinesin family member 10)
- kif6 (SAM domain-containing protein)
- dicA (cytoplasmic dynein intermediate chain)

Further genes annotated to more specific terms (8):
- dynB (dynactin 50 kDa subunit)
- racC (Rho GTPase)
- hd (Huntingtin family protein)
- DDB_G0282223 (hypothetical protein)
- lis1 (WD40 repeat-containing protein)
- arpA (actin related protein 1)
- DDB_G0292450 (hypothetical protein)
- nudE (Lis-interacting protein)
